Gene list: HP_BILATERAL_SINGLE_TRANSVERSE_PALMAR_CREASES
Species: Homo sapiens
Database: MSigDB 2026.2.Hs, Human Phenotype Ontology
Description: Bilateral single transverse palmar creases. The distal and proximal transverse palmar creases are merged into a single transverse palmar crease on both hands. [https://orcid.org/0000-0002-0736-9199]
Exact source: HP:0007598

Members (75):
- PNPLA6 (patatin like domain 6, lysophospholipase)
- ROR2 (ROR family WNT receptor 2)
- CCBE1 (collagen and calcium binding EGF domains 1)
- REL (REL proto-oncogene, NF-kB subunit)
- TSEN2 (tRNA splicing endonuclease subunit 2)
- GON4L (gon-4 like)
- TSEN34 (tRNA splicing endonuclease subunit 34)
- PEX2 (peroxisomal biogenesis factor 2)
- PEX14 (peroxisomal biogenesis factor 14)
- TNNT3 (troponin T3, fast skeletal type)
- DIS3L2 (DIS3 like 3'-5' exoribonuclease 2)
- XPO1 (exportin 1)
- PEX12 (peroxisomal biogenesis factor 12)
- NECTIN1 (nectin cell adhesion molecule 1)
- RNU4ATAC (RNA, U4atac small nuclear)
- SPOUT1 (SPOUT domain containing methyltransferase 1)
- CD96 (CD96 molecule)
- NOG (noggin)
- ESCO2 (establishment of sister chromatid cohesion N-acetyltransferase 2)
- TAF4 (TATA-box binding protein associated factor 4)
- PEX5 (peroxisomal biogenesis factor 5)
- TSEN54 (tRNA splicing endonuclease subunit 54)
- PTPRF (protein tyrosine phosphatase receptor type F)
- PEX26 (peroxisomal biogenesis factor 26)
- BCL11A (BCL11 transcription factor A)
- KAT6B (lysine acetyltransferase 6B)
- TBX4 (T-box transcription factor 4)
- HDAC8 (histone deacetylase 8)
- TNNI2 (troponin I2, fast skeletal type)
- FGF9 (fibroblast growth factor 9)
- PEX13 (peroxisomal biogenesis factor 13)
- SMC3 (structural maintenance of chromosomes 3)
- CKAP2L (cytoskeleton associated protein 2L)
- SMAD2 (SMAD family member 2)
- BRD4 (bromodomain containing 4)
- NXN (nucleoredoxin)
- PEX10 (peroxisomal biogenesis factor 10)
- FGFR2 (fibroblast growth factor receptor 2)
- TELO2 (telomere maintenance 2)
- SMC1A (structural maintenance of chromosomes 1A)
- PEPD (peptidase D)
- CHST3 (carbohydrate sulfotransferase 3)
- PEX19 (peroxisomal biogenesis factor 19)
- HYAL2 (hyaluronidase 2)
- GDF5 (growth differentiation factor 5)
- RAD21 (RAD21 cohesin complex component)
- DPH1 (diphthamide biosynthesis 1)
- NUP188 (nucleoporin 188)
- TWIST1 (twist family bHLH transcription factor 1)
- BMPR1B (bone morphogenetic protein receptor type 1B)
- PEX6 (peroxisomal biogenesis factor 6)
- NALCN (sodium leak channel, non-selective)
- FIG4 (FIG4 phosphoinositide 5-phosphatase)
- TPM2 (tropomyosin 2)
- HDAC4 (histone deacetylase 4)
- PEX3 (peroxisomal biogenesis factor 3)
- SMOC1 (SPARC related modular calcium binding 1)
- DMRT2 (doublesex and mab-3 related transcription factor 2)
- TSEN15 (tRNA splicing endonuclease subunit 15)
- MYH3 (myosin heavy chain 3)
- FGFR3 (fibroblast growth factor receptor 3)
- TRPS1 (transcriptional repressor GATA binding 1)
- GDF6 (growth differentiation factor 6)
- PEX11B (peroxisomal biogenesis factor 11 beta)
- PEX1 (peroxisomal biogenesis factor 1)
- CDK10 (cyclin dependent kinase 10)
- SEPSECS (Sep (O-phosphoserine) tRNA:Sec (selenocysteine) tRNA synthase)
- EXT1 (exostosin glycosyltransferase 1)
- TOP2B (DNA topoisomerase II beta)
- RFC4 (replication factor C subunit 4)
- MAU2 (MAU2 sister chromatid cohesion factor)
- NIPBL (NIPBL cohesin loading factor)
- PPP2R3C (protein phosphatase 2 regulatory subunit B''gamma)
- DPH2 (diphthamide biosynthesis 2)
- PEX16 (peroxisomal biogenesis factor 16)
